Organism: Homo sapiens
Source: Human Phenotype Ontology gene annotations
Further genes annotated only to more specific terms: 440

Genes with this phenotype in their diseases (32):
- MYLK (myosin light chain kinase): Familial thoracic aortic aneurysm and aortic dissection (ORPHA:91387, frequent)
- TGFB2 (transforming growth factor beta 2): Familial thoracic aortic aneurysm and aortic dissection (ORPHA:91387, frequent)
- FBN1 (fibrillin 1): Familial thoracic aortic aneurysm and aortic dissection (ORPHA:91387, frequent)
- TGFBR1 (transforming growth factor beta receptor 1): Familial thoracic aortic aneurysm and aortic dissection (ORPHA:91387, frequent)
- MYOC (myocilin): Juvenile glaucoma (ORPHA:98977, frequent)
- ACTA2 (actin alpha 2, smooth muscle): Familial thoracic aortic aneurysm and aortic dissection (ORPHA:91387, frequent)
- TBR1 (T-box brain transcription factor 1): Developmental delay-language impairment-dopa responsive dystonia-parkinsonism syndrome due to 2q24 microdeletion (ORPHA:1617, very frequent)
- SMAD2 (SMAD family member 2): Familial thoracic aortic aneurysm and aortic dissection (ORPHA:91387, frequent)
- LOX (lysyl oxidase): Familial thoracic aortic aneurysm and aortic dissection (ORPHA:91387, frequent)
- GJA1 (gap junction protein alpha 1): Oculodentodigital dysplasia (ORPHA:2710, occasional)
- THSD4 (thrombospondin type 1 domain containing 4): Familial thoracic aortic aneurysm and aortic dissection (ORPHA:91387, frequent)
- HEY2 (hes related family bHLH transcription factor with YRPW motif 2): Familial thoracic aortic aneurysm and aortic dissection (ORPHA:91387, frequent)
- POMGNT1 (protein O-linked mannose N-acetylglucosaminyltransferase 1 (beta 1,2-)): Congenital muscular dystrophy with cerebellar involvement (ORPHA:370959, occasional)
- FKRP (fukutin related protein): Congenital muscular dystrophy with cerebellar involvement (ORPHA:370959, occasional)
- MAT2A (methionine adenosyltransferase 2A): Familial thoracic aortic aneurysm and aortic dissection (ORPHA:91387, frequent)
- MFAP5 (microfibril associated protein 5): Familial thoracic aortic aneurysm and aortic dissection (ORPHA:91387, frequent)
- POMK (protein O-mannose kinase): Congenital muscular dystrophy with cerebellar involvement (ORPHA:370959, occasional)
- TGFBR2 (transforming growth factor beta receptor 2): Familial thoracic aortic aneurysm and aortic dissection (ORPHA:91387, frequent)
- FOXE3 (forkhead box E3): Familial thoracic aortic aneurysm and aortic dissection (ORPHA:91387, frequent)
- EFEMP2 (EGF-like fibulin extracellular matrix protein 2): Familial thoracic aortic aneurysm and aortic dissection (ORPHA:91387, frequent)
- NR4A2 (nuclear receptor subfamily 4 group A member 2): Developmental delay-language impairment-dopa responsive dystonia-parkinsonism syndrome due to 2q24 microdeletion (ORPHA:1617, very frequent)
- GMPPB (GDP-mannose pyrophosphorylase B): Congenital muscular dystrophy with cerebellar involvement (ORPHA:370959, occasional)
- POMT1 (protein O-mannosyltransferase 1): Congenital muscular dystrophy with cerebellar involvement (ORPHA:370959, occasional)
- POMT2 (protein O-mannosyltransferase 2): Congenital muscular dystrophy with cerebellar involvement (ORPHA:370959, occasional)
- SMAD4 (SMAD family member 4): Familial thoracic aortic aneurysm and aortic dissection (ORPHA:91387, frequent)
- ELN (elastin): Familial thoracic aortic aneurysm and aortic dissection (ORPHA:91387, frequent)
- SMAD3 (SMAD family member 3): Familial thoracic aortic aneurysm and aortic dissection (ORPHA:91387, frequent)
- EFEMP1 (EGF-like fibulin extracellular matrix protein 1): Juvenile glaucoma (ORPHA:98977, frequent)
- CYP1B1 (cytochrome P450 family 1 subfamily B member 1): Juvenile glaucoma (ORPHA:98977, frequent)
- PRKG1 (protein kinase cGMP-dependent 1): Familial thoracic aortic aneurysm and aortic dissection (ORPHA:91387, frequent)
- MYH11 (myosin heavy chain 11): Familial thoracic aortic aneurysm and aortic dissection (ORPHA:91387, frequent)
- TGFB3 (transforming growth factor beta 3): Familial thoracic aortic aneurysm and aortic dissection (ORPHA:91387, frequent)

Phenotype: Abnormality iris morphology
An abnormality of the iris, which is the pigmented muscular tissue between the cornea and the lens, that is perforated by an opening called the pupil.
Identifier: HP:0000525
Synonyms: Abnormality of the iris
Parent terms: is a Abnormal uvea morphology; is a Abnormal anterior eye segment morphology
Child terms with annotated genes: Iris coloboma (182); Abnormal pupil morphology (79); Iris atrophy (14); Iritis (2); Abnormal iris vasculature (3); Abnormal iris pigmentation (145); Aplasia/Hypoplasia of the iris (132); Iris cyst (2); Uveal ectropion (7); Iris nodule (5); Iridodonesis (8); Iris flocculi (1)
